Gene group: MutL homologs (MLH)
Species: Homo sapiens
Database: HGNC gene groups
Description: References: PMID:17965091.
Identifier: HGNC group 1027

Members (4):
MLH3, PMS1, MLH1, PMS2
